Organism: Homo sapiens
Source: Enrichr library DisGeNET
Set type: genes associated with a disease
Resource: https://www.disgenet.org

Genes (12):
SMA4, NAIP, STMN1, SMN2, SNRPN, PMP22, LOC100653061, SNURF, GUSBP1, DYNC1H1, TK2, SMN1

Set: Juvenile Spinal Muscular Atrophy
